Organism: Homo sapiens
Source: Enrichr library DisGeNET
Set type: genes associated with a disease
Resource: https://www.disgenet.org

Genes (29):
ACTA1, AIFM1, ASCC1, CASQ1, COL12A1, COL6A1, COL6A2, COL6A3, DNAJB6, DPM3, DYSF, FHL1, GNE, HNRNPA1, HNRNPA2B1, ITGA7, MYOT, NEFH, OPA1, ORAI1, POLG, RYR1, SELENON, SQSTM1, STIM1,
TCAP, TRIM32, TWNK, VCP

Gene list: Increased variability in muscle fiber diameter
